Organism: Mus musculus
Source: Enrichr library MGI Mammalian Phenotype Level 4 2024
Set type: genes associated with a phenotype
Resource: http://www.informatics.jax.org/

Genes (24):
- Actb (actin, beta)
- Adipoq (adiponectin, C1Q and collagen domain containing)
- Adipor1 (adiponectin receptor 1)
- Alkbh7 (alkB homolog 7)
- Atm (ataxia telangiectasia mutated)
- Bcat2 (branched chain aminotransferase 2, mitochondrial)
- Bscl2 (BSCL2 lipid droplet biogenesis associated, seipin)
- Cav1 (caveolin 1, caveolae protein)
- Ces1g (carboxylesterase 1G)
- Lcn2 (lipocalin 2)
- Lepr (leptin receptor)
- Lipe (lipase E, hormone sensitive type)
- Lnpep (leucyl/cystinyl aminopeptidase)
- Mark2 (MAP/microtubule affinity regulating kinase 2)
- Mc4r (melanocortin 4 receptor)
- Nucks1 (nuclear casein kinase and cyclin-dependent kinase substrate 1)
- Plscr3 (phospholipid scramblase 3)
- Pnpla7 (patatin-like phospholipase domain containing 7)
- Pparg (peroxisome proliferator activated receptor gamma)
- Prdx3 (peroxiredoxin 3)
- Prxl2a (peroxiredoxin like 2A)
- Ptpn11 (protein tyrosine phosphatase, non-receptor type 11)
- Cd36 (CD36 molecule)
- Sik2 (salt inducible kinase 2)

Gene set: Decreased Circulating Adiponectin Level MP:0030968
